Organism: Mus musculus
Source: Enrichr library MGI Mammalian Phenotype Level 4 2024
Set type: genes associated with a phenotype
Resource: http://www.informatics.jax.org/

Genes (18):
Elp1, Dll4, Myo18b, Hspb7, Furin, Hdac7, Wnk1, Acvrl1, Hspg2, Tll1, Pip5k1c, Ccm2, Ptprb, Cxadr, Braf, Kctd10, Efnb2, Bmp10

Gene set: Abnormal Cardinal Vein Morphology MP:0004783
